microRNA set: GAUCUCU
Species: Arabidopsis thaliana
Database: miEAA, miRBase Seed family mature

microRNAs (1):
ath-miR831-3p
